GO term: thiamine diphosphate phosphatase activity
Species: Escherichia coli K-12
Database: Gene Ontology annotations
Description: Catalysis of the reaction: thiamine diphosphate + H2O = thiamine monophosphate + phosphate.
Identifier: GO:0004787
Synonyms: thiamin pyrophosphatase activity; thiamin-pyrophosphatase activity; thiamine pyrophosphatase activity; thiamine-diphosphatase activity; TPPase activity
Parent terms: is a pyrophosphatase activity
Aspect: molecular function
Evidence codes: IDA direct assay; IEA electronic annotation

Genes annotated directly (1):
- nudJ (phosphatase NudJ): enables, IDA PMID:15292217; IEA
